iModulon: UC-3 iModulon
Species: Vibrio natriegens ATCC 14048
Database: iModulonDB, dataset precise104
Function: Unknown
Category: Uncharacterized
Method: independent component analysis of an RNA expression compendium
Expression variance explained: 1.07%

Member genes:
- PN96_RS20700: metalloregulator ArsR/SmtB family transcription factor [Transcription]
- PN96_RS20705: YeeE/YedE family protein [Function unknown]
- PN96_RS20690: FAD-dependent oxidoreductase [Inorganic ion transport and metabolism]
- PN96_RS20695: DUF2892 domain-containing protein [Inorganic ion transport and metabolism]
- PN96_RS20710: YeeE/YedE family protein [Function unknown]
- PN96_RS20715: efflux RND transporter permease subunit [Defense mechanisms]
